N-box binding
Gallus gallus, Gene Ontology annotations

Binding to an N-box, a DNA motif with the consensus sequence CACNAG that is found in the promoters of genes expressed preferentially at synapses.

Identifier: GO:0071820
Synonyms: N box binding; N-box promoter binding
Parent terms: is a RNA polymerase II cis-regulatory region sequence-specific DNA binding
Aspect: molecular function
Evidence codes: IEA electronic annotation

Genes annotated directly (1):
- HES1 (hes family bHLH transcription factor 1): enables, IEA
